Organism: Drosophila melanogaster
Source: Alliance of Genome Resources curated wild-type expression

Genes expressed here (276):
- 18w: (embryonic stage 12, in situ reporter) PMID:7848870; (embryonic stage 15, northern) PMID:7848870; 16 more
- Abd-B: (embryonic stage 13, RNA in situ); (embryonic stage 16, RNA in situ); 2 more
- Agpat3: (embryonic stage 13, RNA in situ); (embryonic stage 16, RNA in situ); 2 more
- Agps: (embryonic stage 13, RNA in situ); (embryonic stage 15, RNA in situ); 2 more
- Aldh-III: (embryonic stage 16, RNA in situ); (embryonic stage 15, RNA in situ); 2 more
- Alp9: (embryonic stage 15, RNA in situ); (embryonic stage 16, RNA in situ); 2 more
- aos (argos): (embryonic stage 15, RNA in situ); (embryonic stage 16, RNA in situ); 2 more
- arm: (embryonic stage 13, immunohistochemistry) PMID:2225066
- Atet: (embryonic stage 13, RNA in situ); (embryonic stage 16, RNA in situ); 2 more
- aus: (embryonic stage 16, RNA in situ); (embryonic stage 15, RNA in situ); 2 more
- bab1: (embryonic stage 17, in situ reporter) PMID:12324949; (embryonic stage, in situ reporter) PMID:21425087
- bbg: (embryonic stage 16, RNA in situ) PMID:16423565; (embryonic stage 17, in situ reporter) PMID:16423565; 2 more
- BicD: (embryonic stage 14, RNA in situ); (embryonic stage 15, RNA in situ); 2 more
- blot: (embryonic stage 16, RNA in situ) PMID:10433833
- bmm: (embryonic stage 16, RNA in situ); (embryonic stage 15, RNA in situ); 2 more
- boi: (embryonic stage 14, RNA in situ); (embryonic stage 16, RNA in situ); 2 more
- boly (borrelly): (embryonic stage 14, RNA in situ); (embryonic stage 15, RNA in situ); 2 more
- Btk: (embryonic stage 13, RNA in situ); (embryonic stage 15, RNA in situ) PMID:2129225; 3 more
- Cad74A: (embryonic stage 13, RNA in situ); (embryonic stage 16, RNA in situ); 2 more
- Cadps: (embryonic stage 15, RNA in situ); (embryonic stage 14, RNA in situ); 2 more
- Cda4: (embryonic stage 14, RNA in situ); (embryonic stage 15, RNA in situ); 2 more
- Cerk: (embryonic stage 16, RNA in situ); (embryonic stage 14, RNA in situ); 2 more
- CG10126: (embryonic stage 15, RNA in situ); (embryonic stage 14, RNA in situ); 2 more
- CG10348: (embryonic stage 13, RNA in situ); (embryonic stage 14, RNA in situ); 2 more
- CG10657: (embryonic stage 13, RNA in situ); (embryonic stage 15, RNA in situ); 2 more
- CG11275: (embryonic stage 15, RNA in situ); (embryonic stage 13, RNA in situ); 2 more
- CG11370: (embryonic stage 16, RNA in situ); (embryonic stage 13, RNA in situ); 2 more
- CG11380: (embryonic stage 14, RNA in situ); (embryonic stage 16, RNA in situ); 2 more
- CG11409: (embryonic stage 14, RNA in situ); (embryonic stage 16, RNA in situ); 2 more
- CG11905 (uncharacterized protein): (embryonic stage 14, RNA in situ); (embryonic stage 16, RNA in situ); 2 more
- CG12075: (embryonic stage 13, RNA in situ); (embryonic stage 16, RNA in situ); 2 more
- CG12206: (embryonic stage 16, RNA in situ); (embryonic stage 13, RNA in situ); 2 more
- CG12268: (embryonic stage 13, RNA in situ); (embryonic stage 16, RNA in situ); 2 more
- CG12746: (embryonic stage 13, RNA in situ); (embryonic stage 15, RNA in situ); 2 more
- CG13004: (embryonic stage 14, RNA in situ); (embryonic stage 15, RNA in situ); 2 more
- CG13049: (embryonic stage 14, RNA in situ); (embryonic stage 13, RNA in situ); 2 more
- CG13506 (uncharacterized protein): (embryonic stage 14, RNA in situ); (embryonic stage 15, RNA in situ); 2 more
- CG13631: (embryonic stage 16, RNA in situ); (embryonic stage 13, RNA in situ); 2 more
- CG13640: (embryonic stage 15, RNA in situ); (embryonic stage 16, RNA in situ); 2 more
- CG13705: (embryonic stage 13, RNA in situ); (embryonic stage 16, RNA in situ); 2 more
- CG13893: (embryonic stage 13, RNA in situ); (embryonic stage 15, RNA in situ); 2 more
- CG13983: (embryonic stage 14, RNA in situ); (embryonic stage 13, RNA in situ); 2 more
- CG14356: (embryonic stage 14, RNA in situ); (embryonic stage 16, RNA in situ); 2 more
- CG1441: (embryonic stage 13, RNA in situ); (embryonic stage 16, RNA in situ); 2 more
- CG14569: (embryonic stage 14, RNA in situ); (embryonic stage 13, RNA in situ); 2 more
- CG14598: (embryonic stage 14, RNA in situ); (embryonic stage 15, RNA in situ); 2 more
- CG14636: (embryonic stage 16, RNA in situ); (embryonic stage 13, RNA in situ); 2 more
- CG14866: (embryonic stage 15, RNA in situ); (embryonic stage 13, RNA in situ); 2 more
- CG14960: (embryonic stage 13, RNA in situ); (embryonic stage 16, RNA in situ); 2 more
- CG15269: (embryonic stage 16, RNA in situ); (embryonic stage 15, RNA in situ); 2 more
- CG16786: (embryonic stage 16, RNA in situ); (embryonic stage 15, RNA in situ); 2 more
- CG16798: (embryonic stage 14, RNA in situ); (embryonic stage 13, RNA in situ); 2 more
- CG16820: (embryonic stage 16, RNA in situ); (embryonic stage 13, RNA in situ); 2 more
- CG17124: (embryonic stage 16, RNA in situ); (embryonic stage 13, RNA in situ); 2 more
- CG17271: (embryonic stage 15, RNA in situ); (embryonic stage 13, RNA in situ); 2 more
- CG17572: (embryonic stage 13, RNA in situ); (embryonic stage 14, RNA in situ); 2 more
- CG17600: (embryonic stage 13, RNA in situ); (embryonic stage 14, RNA in situ); 2 more
- CG17646: (embryonic stage 15, RNA in situ); (embryonic stage 16, RNA in situ); 2 more
- CG17786: (embryonic stage 15, RNA in situ); (embryonic stage 13, RNA in situ); 2 more
- CG17919: (embryonic stage 14, RNA in situ); (embryonic stage 13, RNA in situ); 2 more
- CG2150: (embryonic stage 16, RNA in situ); (embryonic stage 14, RNA in situ); 2 more
- CG2157: (embryonic stage 15, RNA in situ); (embryonic stage 16, RNA in situ); 2 more
- CG30427: (embryonic stage 15, RNA in situ); (embryonic stage 14, RNA in situ); 2 more
- CG31036: (embryonic stage 13, RNA in situ); (embryonic stage 16, RNA in situ); 2 more
- CG31145: (embryonic stage 13, RNA in situ); (embryonic stage 14, RNA in situ); 2 more
- CG31321: (embryonic stage 14, RNA in situ); (embryonic stage 13, RNA in situ); 2 more
- CG31344 (uncharacterized protein): (embryonic stage 16, RNA in situ); (embryonic stage 14, RNA in situ); 2 more
- CG31523: (embryonic stage 13, RNA in situ); (embryonic stage 14, RNA in situ); 2 more
- CG32137: (embryonic stage 15, RNA in situ); (embryonic stage 14, RNA in situ); 2 more
- CG32170: (embryonic stage 15, RNA in situ); (embryonic stage 13, RNA in situ); 2 more
- CG32302: (embryonic stage 15, RNA in situ); (embryonic stage 14, RNA in situ); 2 more
- CG32687: (embryonic stage 15, RNA in situ); (embryonic stage 13, RNA in situ); 2 more
- CG33111: (embryonic stage 14, RNA in situ); (embryonic stage 13, RNA in situ); 2 more
- CG3328: (embryonic stage 13, RNA in situ); (embryonic stage 14, RNA in situ); 2 more
- CG3376: (embryonic stage 14, RNA in situ); (embryonic stage 15, RNA in situ); 2 more
- CG34232: (embryonic stage 16, RNA in situ); (embryonic stage 13, RNA in situ); 2 more
- CG34375: (embryonic stage 14, RNA in situ); (embryonic stage 13, RNA in situ); 2 more
- CG3630: (embryonic stage 15, RNA in situ); (embryonic stage 16, RNA in situ); 2 more
- CG3777: (embryonic stage 16, RNA in situ); (embryonic stage 13, RNA in situ); 2 more
- CG4036: (embryonic stage 15, RNA in situ); (embryonic stage 16, RNA in situ); 2 more
- CG41520: (embryonic stage 15, RNA in situ); (embryonic stage 14, RNA in situ); 2 more
- CG42268: (embryonic stage 16, RNA in situ); (embryonic stage 13, RNA in situ); 2 more
- CG42331: (embryonic stage 15, RNA in situ); (embryonic stage 16, RNA in situ); 2 more
- CG42709: (embryonic stage 16, RNA in situ); (embryonic stage 15, RNA in situ); 2 more
- CG43980: (embryonic stage 13, RNA in situ); (embryonic stage 14, RNA in situ); 2 more
- CG4666: (embryonic stage 14, RNA in situ); (embryonic stage 16, RNA in situ); 2 more
- CG4678 (uncharacterized protein): (embryonic stage 15, RNA in situ); (embryonic stage 14, RNA in situ); 2 more
- CG4702 (uncharacterized protein): (embryonic stage 13, RNA in situ); (embryonic stage 16, RNA in situ); 2 more
- CG5002: (embryonic stage 14, RNA in situ); (embryonic stage 15, RNA in situ); 2 more
- CG5618: (embryonic stage 14, RNA in situ); (embryonic stage 13, RNA in situ); 2 more
- CG6051: (embryonic stage 16, RNA in situ); (embryonic stage 15, RNA in situ); 2 more
- CG6055: (embryonic stage 14, RNA in situ); (embryonic stage 15, RNA in situ); 2 more
- CG6847: (embryonic stage 16, RNA in situ); (embryonic stage 15, RNA in situ); 2 more
- CG6928: (embryonic stage 14, RNA in situ); (embryonic stage 15, RNA in situ); 2 more
- CG7080: (embryonic stage 14, RNA in situ); (embryonic stage 13, RNA in situ); 2 more
- CG7432: (embryonic stage 14, RNA in situ); (embryonic stage 15, RNA in situ); 2 more
- CG7567: (embryonic stage 14, RNA in situ); (embryonic stage 16, RNA in situ); 2 more
- CG7675: (embryonic stage 15, RNA in situ); (embryonic stage 14, RNA in situ); 2 more
- CG7724: (embryonic stage 16, RNA in situ); (embryonic stage 14, RNA in situ); 2 more
- CG8001: (embryonic stage 15, RNA in situ); (embryonic stage 16, RNA in situ); 2 more
- CG8026: (embryonic stage 16, RNA in situ); (embryonic stage 14, RNA in situ); 2 more
- CG8172: (embryonic stage 14, RNA in situ); (embryonic stage 13, RNA in situ); 2 more
- CG8303: (embryonic stage 16, RNA in situ); (embryonic stage 14, RNA in situ); 2 more
- CG8568: (embryonic stage 16, RNA in situ); (embryonic stage 15, RNA in situ); 2 more
- CG8654: (embryonic stage 15, RNA in situ); (embryonic stage 16, RNA in situ); 2 more
- CG9171 (uncharacterized protein): (embryonic stage 16, RNA in situ); (embryonic stage 14, RNA in situ); 2 more
- CG9372: (embryonic stage 16, RNA in situ); (embryonic stage 14, RNA in situ); 2 more
- CG9689: (embryonic stage 15, RNA in situ); (embryonic stage 13, RNA in situ); 2 more
- CG9691: (embryonic stage 15, RNA in situ); (embryonic stage 13, RNA in situ); 2 more
- CG9717 (uncharacterized protein): (embryonic stage 13, RNA in situ); (embryonic stage 16, RNA in situ); 2 more
- CG9747: (embryonic stage 14, RNA in situ); (embryonic stage 15, RNA in situ); 2 more
- CG9876 (uncharacterized protein): (embryonic stage 13, RNA in situ); (embryonic stage 14, RNA in situ); 2 more
- ChLD3: (embryonic stage 16, RNA in situ); (embryonic stage 13, RNA in situ); 2 more
- Cht2: (embryonic stage 17, immunohistochemistry) PMID:27832982; (third instar larval stage, immunohistochemistry) PMID:27832982
- Cpr49Ae: (embryonic stage 15, RNA in situ); (embryonic stage 13, RNA in situ); 2 more
- Cpr51A: (embryonic stage 16, RNA in situ); (embryonic stage 13, RNA in situ); 2 more
- Cpr56F: (embryonic stage 14, RNA in situ); (embryonic stage 15, RNA in situ); 2 more
- Cpr62Bc: (embryonic stage 15, RNA in situ); (embryonic stage 14, RNA in situ); 2 more
- Cpr65Av: (embryonic stage 14, RNA in situ); (embryonic stage 13, RNA in situ); 2 more
- Cpr97Eb: (embryonic stage 15, RNA in situ); (embryonic stage 13, RNA in situ); 2 more
- ct (cut): (embryonic stage 17, RNA in situ) PMID:1977661; (embryonic stage 15, immunohistochemistry) PMID:1977661; 19 more
- Ctns: (embryonic stage 13, RNA in situ); (embryonic stage 15, RNA in situ); 2 more
- Cyp49a1: (embryonic stage 14, RNA in situ); (embryonic stage 13, RNA in situ); 2 more
- cysu: (embryonic stage 15, RNA in situ); (embryonic stage 16, RNA in situ); 2 more
- daw: (embryonic stage 14, RNA in situ); (embryonic stage 16, RNA in situ); 2 more
- Ddc: (embryonic stage 16, RNA in situ); (embryonic stage 13, RNA in situ); 2 more
- Dif: (embryonic stage 14, RNA in situ); (embryonic stage 15, RNA in situ); 2 more
- dmt: (embryonic stage 15, RNA in situ) PMID:11102367
- dpp: (dorsal closure stage, in situ reporter) PMID:21425087; (dorsal closure stage, in situ reporter); 18 more
- dpy: (embryonic stage 15, RNA in situ); (embryonic stage 16, RNA in situ); 2 more
- dsb: (embryonic stage 17, immunohistochemistry) PMID:28821389; (embryonic stage 17, RNA in situ) PMID:28821389
- dsx: (larval stage, in situ reporter) PMID:31612860
- dsx-c73A: (embryonic stage 12, RNA in situ) PMID:18351665; (embryonic stage 12, immunohistochemistry) PMID:18351665; 4 more
- Dus2: (embryonic stage 15, RNA in situ); (embryonic stage 13, RNA in situ); 2 more
- dyl: (embryonic stage 15, RNA in situ); (embryonic stage 14, RNA in situ); 2 more
- e: (second instar larval stage, immunohistochemistry) PMID:12205712; (first instar larval stage, immunohistochemistry) PMID:12205712; 1 more
- E5: (embryonic stage 15, RNA in situ); (embryonic stage 13, RNA in situ); 2 more
- Ect3: (embryonic stage 14, RNA in situ); (embryonic stage 13, RNA in situ); 2 more
- edl: (embryonic stage 16, RNA in situ); (embryonic stage 15, RNA in situ); 2 more
- Egfr: (embryonic stage, RNA in situ) PMID:1674921
- Egm: (embryonic stage 15, RNA in situ); (embryonic stage 14, RNA in situ); 2 more
- Eh: (larval stage, in situ reporter) PMID:32408174
- elB (elbow B): (embryonic stage 16, RNA in situ); (embryonic stage 13, RNA in situ); 2 more
- Elovl7: (embryonic stage 14, RNA in situ); (embryonic stage 13, RNA in situ); 2 more
- emb: (embryonic stage, immunohistochemistry) PMID:10924475
- ems (empty spiracles): (embryonic stage 15, in situ reporter) PMID:8094700; (embryonic stage 13, in situ reporter) PMID:8094700; 7 more
- EndoU: (embryonic stage 15, RNA in situ); (embryonic stage 16, RNA in situ); 2 more
- esg: (embryonic stage, in situ reporter) PMID:8725239; (embryonic stage 17, in situ reporter) PMID:2558050
- Est17: (embryonic stage 14, RNA in situ); (embryonic stage 15, RNA in situ); 2 more
- eyg: (embryonic stage 10, RNA in situ) PMID:18275947; (embryonic stage, transcript expression) PMID:9811867
- Fas2: (embryonic stage 15, in situ reporter) PMID:2509189
- Fatp1: (embryonic stage 13, RNA in situ); (embryonic stage 15, RNA in situ); 2 more
- Fatp2: (embryonic stage 15, RNA in situ); (embryonic stage 14, RNA in situ); 2 more
- Fatp3: (embryonic stage 14, RNA in situ); (embryonic stage 15, RNA in situ); 2 more
- fj: (embryonic stage 14, RNA in situ); (embryonic stage 15, RNA in situ); 2 more
- fng: (embryonic stage 13, RNA in situ); (embryonic stage 15, RNA in situ); 2 more
- for: (third instar larval stage, in situ reporter) PMID:30303018
- ftz-f1: (embryonic stage 14, RNA in situ); (embryonic stage 16, RNA in situ); 2 more
- Fur1: (embryonic stage, RNA in situ) PMID:8491178
- fus: (embryonic stage 13, RNA in situ) PMID:11133153
- GlcAT-P: (embryonic stage 15, RNA in situ); (embryonic stage 14, RNA in situ); 2 more
- Gld: (embryonic stage 13, RNA in situ); (embryonic stage 15, RNA in situ); 2 more
- grn: (embryonic stage 16, immunohistochemistry) PMID:16540509; (embryonic stage 13, immunohistochemistry) PMID:16540509; 18 more
- hebe: (embryonic stage 15, RNA in situ); (embryonic stage 13, RNA in situ); 2 more
- Hexo1: (embryonic stage 15, RNA in situ); (embryonic stage 13, RNA in situ); 2 more
- hoka: (embryonic stage 16, RNA in situ); (embryonic stage 13, RNA in situ); 2 more
- Hr3: (embryonic stage 15, RNA in situ); (embryonic stage 16, RNA in situ); 2 more
- Hr39: (embryonic stage 17, in situ reporter) PMID:12618403
- ich: (embryonic stage 14, RNA in situ); (embryonic stage 15, RNA in situ); 2 more
- ImpL2: (embryonic stage 15, RNA in situ) PMID:8306886; (embryonic stage 16, RNA in situ) PMID:8306886
- Inx2: (embryonic stage 14, RNA in situ); (embryonic stage 15, RNA in situ); 2 more
- ITP: (embryonic stage 13, RNA in situ); (embryonic stage 16, RNA in situ); 2 more
- Jupiter: (embryonic stage 16, RNA in situ); (embryonic stage 14, RNA in situ); 2 more
- Kal1 (Kallmann syndrome 1): (embryonic stage 13, RNA in situ) PMID:15533820; (embryonic stage 14, RNA in situ) PMID:15533820
- kcc: (embryonic stage 14, RNA in situ); (embryonic stage 16, RNA in situ); 2 more
- ken: (embryonic stage 16, RNA in situ); (embryonic stage 15, RNA in situ); 3 more
- klu: (embryonic stage, in situ reporter) PMID:16277982; (embryonic stage 16, immunohistochemistry) PMID:9192868
- kmr: (embryonic stage 15, RNA in situ); (embryonic stage 14, RNA in situ); 2 more
- Kr: (embryonic stage 17, in situ reporter) PMID:10704882; (first instar larval stage, in situ reporter) PMID:10704882
- kraken: (embryonic stage 15, RNA in situ) PMID:9831651; (embryonic stage 15, RNA in situ); 5 more
- L: (third instar larval stage, RNA in situ) PMID:17323106; (embryonic stage 15, RNA in situ); 9 more
- l(2)A1-2-12 (lethal (2) A1-2-12): (embryonic stage 13, in situ reporter) PMID:28305845; (embryonic stage 17, in situ reporter) PMID:28305845; 6 more
- LamC: (embryonic stage 13, RNA in situ); (embryonic stage 14, RNA in situ); 2 more
- larp: (first instar larval stage, in situ reporter) PMID:12618403
- Ldh: (embryonic stage 16, RNA in situ); (embryonic stage 17, protein function) PMID:9094207; 8 more
- Lip1: (embryonic stage 13, RNA in situ); (embryonic stage 15, RNA in situ); 2 more
- LManVI: (embryonic stage 15, RNA in situ); (embryonic stage 16, RNA in situ); 2 more
- Lmpt (Limpet): (embryonic stage 16, RNA in situ); (embryonic stage 14, RNA in situ); 2 more
- lolal: (embryonic stage 14, RNA in situ); (embryonic stage 16, RNA in situ); 2 more
- Mad: (embryonic stage 17, immunohistochemistry) PMID:18068697; (embryonic stage 13, immunohistochemistry) PMID:18068697; 3 more
- Map205: (embryonic stage 14, RNA in situ); (embryonic stage 15, RNA in situ); 2 more
- mas: (embryonic stage 13, RNA in situ); (embryonic stage 15, RNA in situ); 2 more
- MESR3: (embryonic stage 16, RNA in situ); (embryonic stage 15, RNA in situ); 2 more
- mey: (embryonic stage 13, RNA in situ); (embryonic stage 16, RNA in situ); 2 more
- MFS9: (embryonic stage 16, RNA in situ) PMID:18255354
- Mkp3: (embryonic stage 15, RNA in situ); (embryonic stage 14, RNA in situ); 2 more
- mld: (embryonic stage 13, RNA in situ); (embryonic stage 15, RNA in situ); 2 more
- Mmp1 (Matrix metalloproteinase 1): (embryonic stage 14, RNA in situ) PMID:12530966
- Msp300: (embryonic stage 14, RNA in situ); (embryonic stage 13, RNA in situ); 2 more
- mtg: (embryonic stage 13, RNA in situ); (embryonic stage 16, RNA in situ); 2 more
- Muc18B: (embryonic stage 15, RNA in situ) PMID:18725942
- Mur18B: (embryonic stage 15, RNA in situ); (embryonic stage 14, RNA in situ); 2 more
- NK7.1: (embryonic stage 16, RNA in situ); (embryonic stage 14, RNA in situ); 2 more
- Np: (embryonic stage 16, RNA in situ) PMID:30601807; (embryonic stage 16, RNA in situ); 10 more
- Nrg: (embryonic stage 15, RNA in situ); (embryonic stage 14, RNA in situ); 2 more
- Nrt: (embryonic stage 14, RNA in situ); (embryonic stage 15, RNA in situ); 2 more
- nrv1: (embryonic stage, western) PMID:7540667
- nrv2: (embryonic stage, western) PMID:7540667
- nyo (nyobe): (embryonic stage 15, RNA in situ); (embryonic stage 16, RNA in situ); 2 more
- obst-A: (embryonic stage 13, RNA in situ); (embryonic stage 14, immunohistochemistry); 7 more
- Osi12: (embryonic stage 14, RNA in situ); (embryonic stage 13, RNA in situ); 2 more
- Osi15: (embryonic stage 14, RNA in situ); (embryonic stage 13, RNA in situ); 2 more
- Osi9 (Osiris 9): (embryonic stage 16, RNA in situ); (embryonic stage 14, RNA in situ); 2 more
- per: (larval stage, in situ reporter) PMID:10842219
- Pgant1: (embryonic stage 16, RNA in situ) PMID:16251381; (embryonic stage 17, RNA in situ) PMID:16251381
- Pgant3: (embryonic stage 15, RNA in situ); (embryonic stage 13, RNA in situ); 4 more
- Pgant35A: (embryonic stage 17, RNA in situ) PMID:16251381; (embryonic stage 16, RNA in situ) PMID:16251381
- Pgant5: (embryonic stage 17, RNA in situ) PMID:16251381; (embryonic stage 16, RNA in situ) PMID:16251381
- Picot: (embryonic stage 14, RNA in situ); (embryonic stage 16, RNA in situ); 2 more
- pip: (embryonic stage 13, RNA in situ); (embryonic stage 14, RNA in situ); 2 more
- Pka-C1: (embryonic stage, in situ reporter)
- Pkn: (embryonic stage 16, RNA in situ) PMID:10323867
- pot: (embryonic stage 14, RNA in situ); (embryonic stage 13, RNA in situ); 2 more
- Poxn: (embryonic stage 16, RNA in situ); (embryonic stage 13, RNA in situ); 2 more
- Psa: (embryonic stage 17, RNA in situ) PMID:11819115; (embryonic stage 16, RNA in situ) PMID:11819115
- puml: (embryonic stage 14, RNA in situ); (embryonic stage 13, RNA in situ); 2 more
- qsm: (embryonic stage 13, RNA in situ); (embryonic stage 14, RNA in situ); 2 more
- qtc: (embryonic stage 16, RNA in situ); (embryonic stage 13, RNA in situ); 2 more
- rgr: (embryonic stage 16, RNA in situ) PMID:11988018; (embryonic stage 17, RNA in situ) PMID:11988018
- rhi: (embryonic stage 13, RNA in situ); (embryonic stage 16, RNA in situ); 2 more
- rho: (embryonic stage, in situ reporter) PMID:2110920
- RhoGAP19D: (embryonic stage 14, RNA in situ); (embryonic stage 16, RNA in situ); 2 more
- RhoGEF64C: (embryonic stage 15, RNA in situ); (embryonic stage 14, RNA in situ); 2 more
- RnrL: (embryonic stage 16, RNA in situ); (embryonic stage 15, RNA in situ); 2 more
- RnrS: (embryonic stage 16, RNA in situ); (embryonic stage 15, RNA in situ); 2 more
- ro: (embryonic stage 13, RNA in situ); (embryonic stage 16, RNA in situ); 2 more
- rols: (embryonic stage 14, RNA in situ); (embryonic stage 15, RNA in situ); 2 more
- RpL3: (embryonic stage 15, RNA in situ); (embryonic stage 16, RNA in situ); 2 more
- Rpt2: (embryonic stage 14, RNA in situ) PMID:16410550
- salm: (embryonic stage, in situ reporter) PMID:9376314; (embryonic stage 16, immunohistochemistry) PMID:24173589
- salr: (embryonic stage 15, RNA in situ); (embryonic stage 14, RNA in situ); 3 more
- sano: (embryonic stage, RNA in situ) PMID:19956736; (embryonic stage, in situ reporter) PMID:19956736
- Sarm: (embryonic stage 14, RNA in situ); (embryonic stage 15, RNA in situ); 2 more
- schlank: (embryonic stage 14, RNA in situ); (embryonic stage 14, RNA in situ) PMID:21907829; 6 more
- Ser: (embryonic stage, transcript expression) PMID:1840519; (embryonic stage, immunohistochemistry) PMID:1840519
- sgg: (embryonic stage 16, in situ reporter) PMID:32760087
- slbo: (embryonic stage 15, RNA in situ); (embryonic stage 17, RNA in situ) PMID:1459454; 7 more
- sls: (embryonic stage 16, RNA in situ); (embryonic stage 13, RNA in situ); 2 more
- smash: (embryonic stage 13, RNA in situ); (embryonic stage 15, RNA in situ); 3 more
- Spec2: (embryonic stage 16, RNA in situ); (embryonic stage 14, RNA in situ); 2 more
- Spn100A: (embryonic stage 14, RNA in situ); (embryonic stage 13, RNA in situ); 2 more
- Spn88Ea: (embryonic stage 17, immunohistochemistry) PMID:18956323; (embryonic stage 13, RNA in situ); 4 more
- spz5: (embryonic stage 16, RNA in situ); (embryonic stage 14, RNA in situ); 2 more
- Src42A: (embryonic stage, immunohistochemistry) PMID:18305002
- stich1: (embryonic stage 15, RNA in situ) PMID:11102367
- sug: (embryonic stage 14, RNA in situ); (embryonic stage 15, RNA in situ); 2 more
- Sur: (embryonic stage 17, RNA in situ) PMID:10506204; (embryonic stage 15, RNA in situ) PMID:10506204; 1 more
- tal-1A: (embryonic stage 13, RNA in situ); (embryonic stage 14, RNA in situ); 2 more
- tal-2A: (embryonic stage 13, RNA in situ); (embryonic stage 15, RNA in situ); 2 more
- tal-3A (tarsal-less 3A): (embryonic stage 15, RNA in situ); (embryonic stage 16, RNA in situ); 2 more
- tal-AA: (embryonic stage 13, RNA in situ); (embryonic stage 14, RNA in situ); 2 more
- tgo: (embryonic stage, immunohistochemistry) PMID:9409674
- tkv: (embryonic stage 14, RNA in situ); (embryonic stage 15, RNA in situ); 2 more
- toe: (embryonic stage 10, RNA in situ) PMID:18275947
- Toll-7: (embryonic stage 16, RNA in situ); (embryonic stage 13, RNA in situ); 3 more
- toto: (embryonic stage, in situ reporter) PMID:8725239
- trh: (embryonic stage 14, immunohistochemistry) PMID:8557198
- Tsp42Ee: (embryonic stage 13, RNA in situ); (embryonic stage 16, RNA in situ); 2 more
- TTLL15: (embryonic stage 14, RNA in situ); (embryonic stage 16, RNA in situ); 2 more
- TwdlT: (embryonic stage 14, RNA in situ); (embryonic stage 13, RNA in situ); 2 more
- UK114: (embryonic stage 14, RNA in situ); (embryonic stage 15, RNA in situ); 2 more
- Vajk4: (embryonic stage 16, RNA in situ); (embryonic stage 14, RNA in situ); 2 more
- vir-1 (virus-induced RNA 1): (embryonic stage 13, RNA in situ); (embryonic stage 14, RNA in situ); 2 more
- vri: (embryonic stage 13, in situ reporter) PMID:9258679; (embryonic stage 14, RNA in situ); 3 more
- Wdr62 (WD repeat domain 62): (embryonic stage 14, RNA in situ); (embryonic stage 16, RNA in situ); 2 more
- Xrp1: (embryonic stage 13, RNA in situ); (embryonic stage 16, RNA in situ); 2 more

Further genes annotated to more specific terms (6):
Ama Cad88C Cad96Cb grh Mp Oct-TyrR

Structure: embryonic/larval posterior spiracle
The main spiracle of the larva on the dorsal side of the eight (last) abdominal segment. During the first larval instar it is the only functional spiracle of the larva. A bilateral pair of these spiracles is housed in a bilateral pair of integumentary specializations - the stigmatophores. Each consists of a plate containing the spiracular openings. These connect to a spiracular chamber which in turn connects to the posterior end of the dorsal trunk. In the second instar there are three ovoid openings on the stigmatic plate and four alternating tufts of slightly branched hairs. In the third instar, the spiracles are somewhat larger and the hairs more markedly branched.
Identifier: FBbt:00000424
Synonyms: larval posterior spiracle
Parent terms: is a embryonic/larval spiracle; part of stigmatophore
Child terms with annotated genes: spiracular chamber (7); spiracular plate (2)
